# AKAP5

Organism: Homo sapiens
Source: miEAA, NPInter mature

microRNAs (26):
- hsa-miR-128-3p
- hsa-miR-140-3p
- hsa-miR-25-3p
- hsa-miR-3163
- hsa-miR-32-3p
- hsa-miR-363-3p
- hsa-miR-367-3p
- hsa-miR-4282
- hsa-miR-548a-5p
- hsa-miR-548b-3p
- hsa-miR-548c-3p
- hsa-miR-548d-3p
- hsa-miR-548h-5p
- hsa-miR-548i
- hsa-miR-548j-5p
- hsa-miR-548n
- hsa-miR-548w
- hsa-miR-559
- hsa-miR-577
- hsa-miR-587
- hsa-miR-590-3p
- hsa-miR-605-5p
- hsa-miR-649
- hsa-miR-92a-1-5p
- hsa-miR-92b-3p
- hsa-miR-944
